15870177-FigureS2
Homo sapiens, Harmonizome dataset GeneSigDB Published Gene Signatures

Study: PMID:15870177
Link: http://genesigdb.org/genesigdb/signaturedetail.jsp?signatureId=15870177-FigureS2
Set type: PubMedID
Association: gene-PubMedID associations by PubMedID of publication reporting gene signature
Measurement: association by data aggregation

Genes (34):
ADGRE1, BCL2A1, BCL2L1, CCL2, CCL22, CCL3L1, CCL4, CCR7, CD40, CD44, CD69, CFLAR, CXCL8, DUSP1, FAS, FCER2, IER3, IL4R, IL6, IRF1, JUNB, NCF2, NFKBIA, PASK, PRKCD,
RFTN1, SDC4, SLC2A5, SMAD7, SOD2, TNFAIP3, TNIP2, TRAF1, VIM
